insulin receptor activity (GO:0005009)
Homo sapiens, miEAA, GO Annotations indirect mature

microRNAs (247):
hsa-let-7a-2-3p, hsa-let-7a-5p, hsa-let-7b-5p, hsa-let-7c-5p, hsa-let-7d-5p, hsa-let-7e-5p, hsa-let-7f-5p, hsa-let-7g-3p, hsa-let-7g-5p, hsa-let-7i-5p, hsa-miR-100-5p, hsa-miR-10b-3p, hsa-miR-122-5p, hsa-miR-1226-3p, hsa-miR-1253, hsa-miR-125b-1-3p, hsa-miR-125b-2-3p, hsa-miR-125b-5p, hsa-miR-1271-5p, hsa-miR-1275, hsa-miR-1277-5p, hsa-miR-1294, hsa-miR-133a-3p, hsa-miR-133b, hsa-miR-138-5p,
hsa-miR-139-5p, hsa-miR-140-5p, hsa-miR-141-3p, hsa-miR-143-3p, hsa-miR-145-5p, hsa-miR-1468-3p, hsa-miR-150-3p, hsa-miR-152-3p, hsa-miR-15b-3p, hsa-miR-15b-5p, hsa-miR-16-5p, hsa-miR-181b-5p, hsa-miR-182-5p, hsa-miR-1827, hsa-miR-183-5p, hsa-miR-185-5p, hsa-miR-190a-3p, hsa-miR-1910-3p, hsa-miR-192-5p, hsa-miR-194-5p, hsa-miR-195-5p, hsa-miR-196a-5p, hsa-miR-202-3p, hsa-miR-203a-3p, hsa-miR-206,
hsa-miR-21-5p, hsa-miR-214-5p, hsa-miR-215-5p, hsa-miR-217-5p, hsa-miR-218-5p, hsa-miR-223-3p, hsa-miR-223-5p, hsa-miR-224-3p, hsa-miR-224-5p, hsa-miR-2467-3p, hsa-miR-2682-5p, hsa-miR-26b-5p, hsa-miR-302a-3p, hsa-miR-302b-3p, hsa-miR-302c-3p, hsa-miR-302d-3p, hsa-miR-302e, hsa-miR-30a-5p, hsa-miR-3124-3p, hsa-miR-3125, hsa-miR-3148, hsa-miR-3163, hsa-miR-3175, hsa-miR-3180-5p, hsa-miR-3191-5p,
hsa-miR-3200-5p, hsa-miR-320a-3p, hsa-miR-329-3p, hsa-miR-335-5p, hsa-miR-33a-3p, hsa-miR-340-5p, hsa-miR-342-3p, hsa-miR-34a-3p, hsa-miR-34a-5p, hsa-miR-34b-5p, hsa-miR-3609, hsa-miR-3613-3p, hsa-miR-3617-3p, hsa-miR-362-3p, hsa-miR-363-5p, hsa-miR-3646, hsa-miR-3662, hsa-miR-372-3p, hsa-miR-373-3p, hsa-miR-375-3p, hsa-miR-376a-3p, hsa-miR-376c-3p, hsa-miR-377-3p, hsa-miR-378a-3p, hsa-miR-383-5p,
hsa-miR-3916, hsa-miR-3919, hsa-miR-3927-3p, hsa-miR-3935, hsa-miR-3941, hsa-miR-4260, hsa-miR-4299, hsa-miR-4310, hsa-miR-4423-3p, hsa-miR-4433a-5p, hsa-miR-4433b-5p, hsa-miR-4456, hsa-miR-4458, hsa-miR-448, hsa-miR-449c-5p, hsa-miR-4500, hsa-miR-4508, hsa-miR-450a-2-3p, hsa-miR-4511, hsa-miR-4525, hsa-miR-4535, hsa-miR-4539, hsa-miR-4639-3p, hsa-miR-4641, hsa-miR-4643,
hsa-miR-4655-5p, hsa-miR-466, hsa-miR-4665-5p, hsa-miR-4668-5p, hsa-miR-4670-3p, hsa-miR-4701-5p, hsa-miR-4710, hsa-miR-4723-5p, hsa-miR-4727-5p, hsa-miR-4755-3p, hsa-miR-4789-3p, hsa-miR-4789-5p, hsa-miR-4800-5p, hsa-miR-484, hsa-miR-486-5p, hsa-miR-488-5p, hsa-miR-492, hsa-miR-494-3p, hsa-miR-497-5p, hsa-miR-5001-3p, hsa-miR-5003-5p, hsa-miR-5010-5p, hsa-miR-5011-5p, hsa-miR-502-5p, hsa-miR-503-5p,
hsa-miR-5090, hsa-miR-511-3p, hsa-miR-518c-5p, hsa-miR-520a-3p, hsa-miR-520a-5p, hsa-miR-520b-3p, hsa-miR-520c-3p, hsa-miR-520d-3p, hsa-miR-520e-3p, hsa-miR-522-3p, hsa-miR-525-5p, hsa-miR-539-5p, hsa-miR-544a, hsa-miR-548ac, hsa-miR-548ah-5p, hsa-miR-548as-3p, hsa-miR-548at-5p, hsa-miR-548az-5p, hsa-miR-548bb-3p, hsa-miR-548c-3p, hsa-miR-548d-3p, hsa-miR-548h-3p, hsa-miR-548n, hsa-miR-548q, hsa-miR-548t-5p,
hsa-miR-548u, hsa-miR-548z, hsa-miR-551b-5p, hsa-miR-5572, hsa-miR-5586-3p, hsa-miR-5681a, hsa-miR-5698, hsa-miR-570-3p, hsa-miR-577, hsa-miR-583, hsa-miR-588, hsa-miR-592, hsa-miR-597-5p, hsa-miR-603, hsa-miR-6084, hsa-miR-6124, hsa-miR-625-5p, hsa-miR-629-3p, hsa-miR-630, hsa-miR-635, hsa-miR-6511a-5p, hsa-miR-659-5p, hsa-miR-6727-5p, hsa-miR-6731-5p, hsa-miR-6738-3p,
hsa-miR-6740-5p, hsa-miR-6745, hsa-miR-675-3p, hsa-miR-6751-5p, hsa-miR-6762-3p, hsa-miR-6764-3p, hsa-miR-6770-5p, hsa-miR-6774-5p, hsa-miR-6775-5p, hsa-miR-6794-3p, hsa-miR-6803-5p, hsa-miR-6804-5p, hsa-miR-6808-5p, hsa-miR-6817-3p, hsa-miR-6824-3p, hsa-miR-6831-5p, hsa-miR-6859-5p, hsa-miR-6861-3p, hsa-miR-6867-5p, hsa-miR-6870-5p, hsa-miR-6873-3p, hsa-miR-6884-3p, hsa-miR-6893-5p, hsa-miR-7-1-3p, hsa-miR-7-5p,
hsa-miR-7108-3p, hsa-miR-7109-5p, hsa-miR-7110-3p, hsa-miR-7111-5p, hsa-miR-7151-5p, hsa-miR-7157-5p, hsa-miR-7161-3p, hsa-miR-7161-5p, hsa-miR-7855-5p, hsa-miR-7978, hsa-miR-8060, hsa-miR-8071, hsa-miR-8085, hsa-miR-8485, hsa-miR-885-3p, hsa-miR-885-5p, hsa-miR-92a-3p, hsa-miR-940, hsa-miR-96-5p, hsa-miR-98-5p, hsa-miR-99a-5p, hsa-miR-99b-5p
